GO term: response to copper ion
Species: Dictyostelium discoideum
Database: Gene Ontology annotations
Description: Any process that results in a change in state or activity of a cell or an organism (in terms of movement, secretion, enzyme production, gene expression, etc.) as a result of a copper ion stimulus.
Identifier: GO:0046688
Synonyms: response to copper
Parent terms: is a response to metal ion
Child terms with annotated genes: stress response to copper ion (1)
Aspect: biological process
Evidence codes: HDA high-throughput direct assay; IDA direct assay

Genes annotated directly (4):
- atp1: involved in, IDA PMID:27528008
- dagA (PH domain-containing protein): acts upstream of or within, HDA PMID:40863941
- DDB_G0285095 (TPR repeat-containing protein): acts upstream of or within, HDA PMID:40863941
- forI (hypothetical protein): acts upstream of or within, HDA PMID:40863941

Further genes annotated to more specific terms (1):
DDB_G0291187
